mitochondrial DNA repair
Candida parapsilosis CDC317, Gene Ontology annotations

The process of restoring mitochondrial DNA after damage.

Identifier: GO:0043504
Parent terms: is a DNA repair; is a mitochondrial DNA metabolic process
Aspect: biological process
Evidence codes: IEA electronic annotation

Genes annotated directly (1):
- PIF1 (DNA helicase): acts upstream of or within, IEA
